Organism: Rattus norvegicus
Source: Rat Genome Database, Mammalian Phenotype annotations

Genes whose perturbation gives this phenotype (1):
- Rffl (ring finger and FYVE-like domain containing E3 ubiquitin protein ligase): PMID:21357277

Phenotype: shortened QT interval
decrease in the length of time required for ventricular depolarization and repolarization to occur, usually as a result of increased repolarization time, and is measured from the beginning of the QRS complex to the end of the T wave
Identifier: MP:0003900
Synonyms: decreased QT interval; reduced QT interval; short QT
Parent terms: is a abnormal QT interval
